# germ cell nucleus (GO:0043073)

Organism: Mus musculus
Source: miEAA, GO Annotations indirect mature

microRNAs (11):
- mmu-miR-126a-3p
- mmu-miR-152-3p
- mmu-miR-24-3p
- mmu-miR-148b-3p
- mmu-miR-148a-3p
- mmu-miR-138-5p
- mmu-miR-206-3p
- mmu-miR-124-3p
- mmu-miR-124-5p
- mmu-miR-470-5p
- mmu-miR-1a-3p
